Phenotype: dendrite development variant
Species: Caenorhabditis elegans
Database: WormBase phenotype annotations
Description: Any variation in the processes that influence the generation of neuronal extensions, that carry afferent (incoming) action potentials towards the cell body compared to control.
Identifier: WBPhenotype:0000882
Parent terms: is a neurite development variant
Child terms with annotated genes: dendritic termini number reduced (19); dendrite length reduced (3)

Genes whose perturbation gives this phenotype (81):
- act-4 (Actin;Actin-4): (allele) WBPaper00056091
- arx-5 (putative actin-related protein 2/3 complex subunit 3): (RNAi) WBPaper00056964
- bicd-1 (Protein bicaudal D homolog): (RNAi) WBPaper00037977
- C09D4.1 (putative MFS-type transporter C09D4.1): (RNAi) WBPaper00037977
- catp-8 (putative manganese-transporting ATPase catp-8): (allele) WBPaper00061583
- ccpp-1 (Cytosolic carboxypeptidase 1): (allele) WBPaper00031689
- ceh-13 (Homeobox protein ceh-13): (RNAi) WBPaper00037977
- ceh-17 (Homeobox protein ceh-17): (allele) WBPaper00056066
- chtb-1 (Chitin binding domain (ChtBD2) containing chtb-1): (RNAi) WBPaper00037977
- cil-2: (allele) WBPaper00031689
- cil-3: (allele) WBPaper00031689
- cil-5: (allele) WBPaper00031689
- cil-7 (CILiary localization): (allele) WBPaper00031689
- clr-1 (Receptor-type tyrosine-protein phosphatase;protein-tyrosine-phosphatase): (allele) WB:WBVar00144275
- daf-19 (RFX-like transcription factor daf-19): (allele) WBPaper00003977
- dli-1 (Dynein light intermediate chain): (RNAi) WBPaper00037977
- dma-1 (LRRCT domain-containing protein): (allele) WBPaper00044291; (allele) WBPaper00054445; (RNAi) WBPaper00040470
- dnc-1 (Dynactin subunit 1;Dynein associated protein domain-containing protein): (RNAi) WBPaper00037977
- dpy-27 (Chromosome condensation protein dpy-27): (RNAi) WBPaper00037977
- egl-20 (Protein Wnt): (allele) WBPaper00040245
- epg-8 (MRG domain-containing protein): (RNAi) WBPaper00037977
- exoc-8 (Exocyst component Exo84 C-terminal domain-containing protein;PH domain-containing protein): (allele) WBPaper00048938
- F47B3.1 (Protein-tyrosine phosphatase): (RNAi) WBPaper00037977
- F47B3.6 (Protein-tyrosine phosphatase): (RNAi) WBPaper00037977
- F47G4.14 (uncharacterized protein): (RNAi) WBPaper00037977
- F54D8.6 (C2H2-type domain-containing protein): (RNAi) WBPaper00037977
- fndc-1 (FUN14 domain-containing protein fndc-1): (allele) WBPaper00031689
- gex-2 (Cytoplasmic FMR1-interacting protein homolog): (RNAi) WBPaper00037977
- gex-3 (Membrane-associated protein gex-3): (allele) WBPaper00054445
- hpo-30 (Clc-like protein): (allele) WBPaper00054445
- hst-2 (Heparan sulfate 2-O-sulfotransferase hst-2): (RNAi) WBPaper00037977
- inpp-5K (Inositol polyphosphate 5-phosphatase): (allele) WBPaper00031689
- kpc-1 (Furin-like protease kpc-1): (allele) WBPaper00045755; (allele) WBPaper00056964; (RNAi) WBPaper00049350
- lect-2 (Leukocyte cell-derived chemotaxin-2 homolog): (allele) WBPaper00050252
- lem-3 (Ankyrin repeat and LEM domain-containing protein 1 homolog): (RNAi) WBPaper00037977
- lin-17 (Frizzled-4): (allele) WBPaper00040245
- lin-44 (Abnormal cell lineage protein 44): (allele) WBPaper00040245
- lin-59 (putative histone-lysine N-methyltransferase lin-59): (RNAi) WBPaper00037977
- lon-2 (LONg): (RNAi) WBPaper00037977
- lpd-3 (Bridge-like lipid transfer protein family member 1 C-terminal domain-containing protein): (RNAi) WBPaper00037977
- mec-3 (Mechanosensory protein 3): (RNAi) WBPaper00037977
- mec-6 (Mechanosensory abnormality protein 6): (RNAi) WBPaper00037977
- mig-1 (Frizzled-4): (allele) WBPaper00040245
- mig-10 (Abnormal cell migration protein 10): (allele) WBPaper00056964
- mig-6 (Papilin): (allele) WBPaper00056066
- mnr-1 (Menorin): (allele) WBPaper00044291; (RNAi) WBPaper00044291
- nhr-67 (Nuclear hormone receptor family member nhr-67): (allele) WBPaper00035106
- nmy-1 (Myosin-11): (allele) WBPaper00056964; (RNAi) WBPaper00056964
- nubp-1 (Cytosolic Fe-S cluster assembly factor NUBP1 homolog): (RNAi) WBPaper00043889
- phaf-1 (PHAF1 protein T01G9.2): (allele) WBPaper00044291; (allele) WBPaper00054445
- R04F11.24 (ncRNA): (allele) WBPaper00054445
- rab-10 (Ras-related protein Rab-10): (allele) WBPaper00048938
- sax-3 (Protein sax-3): (allele) WBPaper00055911
- sax-7 (Fibronectin type-III domain-containing protein;Neuroglian): (allele) WBPaper00056066
- sec-5 (Exocyst complex component 2): (allele) WBPaper00048938
- sec-8 (Exocyst complex component 4): (allele) WBPaper00048568
- smd-1 (S-adenosylmethionine decarboxylase beta chain): (RNAi) WBPaper00037977
- sup-26 (RRM domain-containing protein): (allele) WBPaper00048419
- sur-2 (Mediator of RNA polymerase II transcription subunit 23): (RNAi) WBPaper00037977
- T24D1.3 (RING-type domain-containing protein): (RNAi) WBPaper00037977
- tiam-1 (DH domain-containing protein): (allele) WBPaper00054445
- trpp-8 (Trafficking protein particle complex subunit 8): (RNAi) WBPaper00037977
- unc-115 (Actin-binding lim zn-finger protein limatin involved in axon guidance): (RNAi) WBPaper00037977
- unc-116 (Kinesin heavy chain): (RNAi) WBPaper00037977
- unc-32 (V-type proton ATPase 116 kDa subunit a 1): (RNAi) WBPaper00037977
- unc-34 (VASP tetramerization domain-containing protein;VASP_tetra domain-containing protein;WH1 domain-containing protein): (allele) WBPaper00056964
- unc-40 (Netrin receptor unc-40): (allele) WBPaper00056066
- unc-44 (AO66 ankyrin;Ankyrin-2;Trans-sialidase;UNC-44;ZU5 domain-containing protein): (RNAi) WBPaper00037977
- unc-5 (Netrin receptor unc-5): (allele) WBPaper00032163; (RNAi) WBPaper00037977
- unc-52 (Basement membrane proteoglycan;Basement membrane-specific heparan sulfate proteoglycan core protein;Ig-like domain-containing protein): (allele) WBPaper00046827; (RNAi) WBPaper00037977
- unc-6 (Netrin unc-6): (allele) WBPaper00032163
- unc-70 (Spectrin beta chain): (RNAi) WBPaper00037977
- unc-73 (CRAL-TRIO domain-containing protein;DH domain-containing protein;Rho guanine nucleotide exchange factor 26;Triple functional domain protein): (allele) WBPaper00056964; (RNAi) WBPaper00037977
- unc-86 (Transcription factor unc-86): (RNAi) WBPaper00037977
- W03D8.8 (BAAT/acyl-CoA thioester hydrolase protein): (RNAi) WBPaper00037977
- wsp-1 (CRIB domain-containing protein): (allele) WBPaper00056964
- wwp-1 (E3 ubiquitin-protein ligase wwp-1): (RNAi) WBPaper00037977
- xbx-1 (Cytoplasmic dynein 2 light intermediate chain 1): (allele) WBPaper00031689
- Y105E8B.17: (allele) WBPaper00048938
- ZC262.7 (Kinesin motor domain-containing protein): (RNAi) WBPaper00037977
- ZK973.8 (BTB domain-containing protein): (RNAi) WBPaper00037977

Further genes annotated to more specific terms (16):
- mbl-1 (Muscleblind-like protein)
- rsp-3 (putative splicing factor, arginine/serine-rich 3)
- dyf-7 (Protein dyf-7)
- dig-1 (Mesocentin)
- atg-3 (Ubiquitin-like-conjugating enzyme ATG3)
- dcr-1 (Death-promoting deoxyribonuclease)
- rsp-6 (putative splicing factor, arginine/serine-rich 6)
- ddx-17 (RNA helicase)
- set-2 (Histone-lysine N-methyltransferase set-2)
- dex-1 (Dendrite extension defective protein 1)
- mtr-4 (mRNA transport homolog 4)
- C07H6.10 (ncRNA)
- cpb-3 (Cytoplasmic polyadenylation element-binding protein 3)
- rbm-39 (RRM domain-containing protein)
- larp-5 (HTH La-type RNA-binding domain-containing protein)
- cgh-1 (ATP-dependent RNA helicase cgh-1)
